Organism: Homo sapiens
Source: Enrichr library Virus-Host PPI P-HIPSTer 2020
Set type: human proteins that interact, or are predicted to interact, with a virus or viral protein
Resource: http://phipster.org/

Genes (21):
VHL, CSNK2A1, VCAM1, STAT3, TRIB3, GRB2, YWHAG, ERVK-9, SFN, SQSTM1, YWHAE, YWHAH, EP300, YWHAQ, FN1, YWHAB, DUT, STAT1, CDK2, SRC, YWHAZ

Set: Cowpox virus CPXV049 protein (gene: CPXV049 CDS)
